lipid tube assembly
Saccharomyces cerevisiae S288C, Gene Ontology annotations

The aggregation, arrangement and bonding together of a set of macromolecules to form a macromolecular complex that contains a tube of lipid surrounded by a protein coat involved in membrane shaping of vesicle membranes as they fuse or undergo fission.

Identifier: GO:0060988
Synonyms: lipid tubulation
Parent terms: is a protein-lipid complex assembly
Aspect: biological process
Evidence codes: IDA direct assay

Genes annotated directly (2):
- RVS161 (amphiphysin-like protein RVS161): involved in, IDA PMID:20610658
- RVS167 (amphiphysin): involved in, IDA PMID:20610658

Complexes and other annotated entities (1):
- RVS161 (amphiphysin-like protein RVS161): involved in, IDA PMID:20610658
